# nematode pharyngeal pumping

Organism: Drosophila melanogaster
Source: Gene Ontology annotations
Aspect: biological process
Evidence codes: IEA electronic annotation

The contraction and relaxation movements of the pharyngeal muscle that mediate feeding in nematodes.

Genes annotated directly (1):
- AMPKalpha (AMP-activated protein kinase alpha subunit): involved in, IEA

Identifier: GO:0043050
Parent terms: is a eating behavior
